protein linear deubiquitination
Rattus norvegicus, Gene Ontology annotations

A protein deubiquitination process in which a linear polymer of ubiquitin, formed by the amino-terminal methionine (M1) of one ubiquitin molecule and by the carboxy-terminal glycine (G76) of the next, is removed from a protein.

Identifier: GO:1990108
Parent terms: is a protein deubiquitination
Aspect: biological process
Evidence codes: IEA electronic annotation; ISO sequence orthology; ISS sequence or structural similarity

Genes annotated directly (4):
- Cyld (CYLD lysine 63 deubiquitinase): involved in, ISS; ISO
- Otulin (OTU deubiquitinase with linear linkage specificity): involved in, IEA; ISO
- Otulinl (OTU deubiquitinase with linear linkage specificity like): involved in, ISS
- Spata2 (spermatogenesis associated 2): involved in, ISS; IEA; ISO
